microRNA set: Ovarian steroidogenesis
Species: Homo sapiens
Database: miEAA, miRPathDB KEGG mature

microRNAs (9):
hsa-miR-6767-3p, hsa-miR-4539, hsa-miR-3677-5p, hsa-miR-4508, hsa-miR-214-5p, hsa-miR-199a-3p, hsa-miR-492, hsa-miR-124-3p, hsa-miR-143-3p
